Organism: Danio rerio
Source: Alliance of Genome Resources curated wild-type expression
Aspect: zebrafish anatomy

Genes expressed here (2):
- mef2cb (myocyte enhancer factor 2cb): (Pharyngula:Prim-5, RNA in situ) PMID:32094112
- myh7 (myosin heavy chain 7): (Pharyngula:Prim-5, RNA in situ) PMID:28167492; (Pharyngula:Prim-5, RNA in situ) PMID:25403653; 5 more

Structure: presumptive cardiac ventricle primitive heart tube
Multi-tissue structure that is part of the primitive heart tube and will become the cardiac ventricle.
Identifier: ZFA:0001720
Parent terms: is a anatomical entity; is a multi-tissue structure; part of primitive heart tube
